Organism: Homo sapiens
Source: Enrichr library DisGeNET
Set type: genes associated with a disease
Resource: https://www.disgenet.org

Genes (16):
- AGPAT2 (1-acylglycerol-3-phosphate O-acyltransferase 2)
- ASNS (asparagine synthetase (glutamine-hydrolyzing))
- BSCL2 (BSCL2 lipid droplet biogenesis associated, seipin)
- FIBP (FGF1 intracellular binding protein)
- FLNA (filamin A)
- GPR101 (G protein-coupled receptor 101)
- HERC1 (HECT and RLD domain containing E3 ubiquitin protein ligase family member 1)
- INSR (insulin receptor)
- NSD1 (nuclear receptor binding SET domain protein 1)
- PDGFRB (platelet derived growth factor receptor beta)
- PIGL (phosphatidylinositol glycan anchor biosynthesis class L)
- RNU4ATAC (RNA, U4atac small nuclear)
- RPS6KA3 (ribosomal protein S6 kinase A3)
- SETD2 (SET domain containing 2, histone lysine methyltransferase)
- UBE3B (ubiquitin protein ligase E3B)
- UPF3B (UPF3B regulator of nonsense mediated mRNA decay)

Gene list: Long foot
